Gene set: Abdominal Cryptorchidism
Species: Homo sapiens
Database: Harmonizome dataset DisGeNET Gene-Disease Associations
Link: https://www.disgenet.org/browser/0/1/0/C1563730
Set type: disease
Association: gene-disease associations curated from genetic association studies
Measurement: genetic association by data aggregation from genome-wide association and other genetic association studies

Genes (8):
ATRX, CASP3, GPX4, CBL, INSL3, CHRM3, HSD3B2, BCL2L1
